# Paget disease of bone

Organism: Rattus norvegicus
Source: Alliance of Genome Resources disease annotations
Evidence codes: IEA electronic annotation

A bone formation disease that has material basis in hyperactive osteoclast which results in abnormal osteoblast bone formation located in skull, located in pelvis, located in vertebral column, located in set of limbs.

Associated genes (6):
- Inpp5d (inositol polyphosphate-5-phosphatase D): implicated via orthology, IEA based on Inpp5d (Mmu)
- Tnfrsf11b (TNF receptor superfamily member 11B): implicated via orthology, IEA based on TNFRSF11B (Hsa)
- Optn (optineurin): implicated via orthology, IEA based on OPTN (Hsa)
- Vcp (valosin-containing protein): implicated via orthology, IEA based on VCP (Hsa)
- Tnfrsf11a (TNF receptor superfamily member 11A): implicated via orthology, IEA based on TNFRSF11A (Hsa), Tnfrsf11a (Mmu)
- Sqstm1 (sequestosome 1): implicated via orthology, IEA based on SQSTM1 (Hsa), Sqstm1 (Mmu), sqstm1 (Dre)

Further genes annotated to more specific terms (15):
- Pfn1 (profilin 1)
- Hnrnpab (heterogeneous nuclear ribonucleoprotein A/B)
- Anxa11 (annexin A11)
- Egf (epidermal growth factor)
- Psmc5 (proteasome 26S subunit, ATPase 5)
- Zfp687 (zinc finger protein 687)
- Hnrnpa2b1 (heterogeneous nuclear ribonucleoprotein A2/B1)
- LOC100911361 (heterogeneous nuclear ribonucleoprotein A3-like)
- LOC120096281 (heterogeneous nuclear ribonucleoprotein A3-like)
- Hnrnpa1-ps20 (heterogeneous nuclear ribonucleoprotein A1, pseudogene 20)
- Hnrnpa3 (heterogeneous nuclear ribonucleoprotein A3)
- Hnrnpa1 (heterogeneous nuclear ribonucleoprotein A1)
- Tnf (tumor necrosis factor)
- Msi2 (musashi RNA-binding protein 2)
- Msi1 (musashi RNA-binding protein 1)

Identifier: DOID:5408
Synonyms: osseous Paget's disease; osteitis deformans; Paget's bone disease; Paget's disease of bone; Paget disease, bone; Paget disease of bone, familial
Parent terms: is a hyperostosis
Child terms with annotated genes: inclusion body myopathy with Paget disease of bone and frontotemporal dementia (14); Paget disease of bone 7 (1); Paget disease of bone 2 (1); Paget disease of bone 3 (1); Paget disease of bone 5 (1); Paget disease of bone 6 (1)
